Disease: cerebellofaciodental syndrome
Species: Homo sapiens
Database: Alliance of Genome Resources disease annotations
Description: A syndrome that is characterized by delayed development, intellectual disability, abnormal facial and dental findings, and cerebellar hypoplasia and that has material basis in homozygous or compound heterozygous mutation in the BRF1 gene on chromosome 14q32.
Identifier: DOID:0080898
Synonyms: BRF1-RELATED CONDITION; cerebellar-facial-dental syndrome; CFDS
Parent terms: is a autosomal recessive disease; is a cerebellar ataxia; is a intellectual disability; is a tooth disease; is a syndrome; is a Facies; is a Developmental Disabilities
Evidence codes: IAGP association of genotype and phenotype; IEA electronic annotation

Associated genes (1):
- BRF1 (BRF1 general transcription factor IIIB subunit): implicated, IAGP | implicated via orthology, IEA based on BRF1 (Sce)
